Disease: pulmonary venoocclusive disease
Species: Homo sapiens
Database: Alliance of Genome Resources disease annotations
Description: A pulmonary hypertension that is characterized by pulmonary venous constriction or occlusion, resulting in pulmonary hypertension.
Identifier: DOID:5453
Synonyms: pulmonary veno-occlusive disease; pulmonary veno-occlusive diseases; pulmonary venoocclusive diseases; PVOD
Parent terms: is a pulmonary hypertension
Child terms with annotated genes: pulmonary venoocclusive disease 1 (1); pulmonary venoocclusive disease 2 (1)
Evidence codes: IEA electronic annotation; IEP expression pattern

Associated genes (9):
- APLNR (apelin receptor): implicated via orthology, IEA based on Aplnr (Mmu)
- ATF4 (activating transcription factor 4): marker via orthology, IEA based on Atf4 (Rno)
- DDIT3 (DNA damage inducible transcript 3): marker via orthology, IEA based on Ddit3 (Rno) | marker, IEP PMID:32209028
- EIF2AK2 (eukaryotic translation initiation factor 2 alpha kinase 2): marker via orthology, IEA based on Eif2ak2 (Rno)
- EIF2AK3 (eukaryotic translation initiation factor 2 alpha kinase 3): marker via orthology, IEA based on Eif2ak3 (Rno)
- EIF2AK4 (eukaryotic translation initiation factor 2 alpha kinase 4): marker via orthology, IEA based on Eif2ak4 (Rno) | marker, IEP PMID:32209028
- ERG (ETS transcription factor ERG): marker via orthology, IEA based on Erg (Rno) | marker, IEP PMID:32209028
- HMOX1 (heme oxygenase 1): marker, IEP PMID:32209028 | marker via orthology, IEA based on Hmox1 (Rno)
- KCNK3 (potassium two pore domain channel subfamily K member 3): implicated via orthology, IEA based on Kcnk3 (Rno)

Further genes annotated to more specific terms (1):
BMPR2
